Curated Gene Ontology annotations of one organism
Evidence codes: ISS sequence or structural similarity

T=3 icosahedral viral capsid (cellular component, GO:0039617)
- ORF2 (Capsid polyprotein VP90): located in, ISS

host extracellular region (cellular component, GO:0043655)
- ORF2: located in, ISS

clathrin-dependent endocytosis of virus by host cell (biological process, GO:0075512)
- ORF2: involved in, ISS

Organism: Human astrovirus 5
